Organism: Mus musculus
Source: Gene Ontology annotations
Aspect: molecular function
Evidence codes: IEA electronic annotation; IMP mutant phenotype; ISO sequence orthology; ISS sequence or structural similarity

Genes annotated directly (1):
- Hacl1: enables, IMP PMID:28629946; ISS; ISO; IEA

Genes annotated directly: enables, IEA (8):
Gad2, Csad, Sgpl1, Gad1, Pdxdc1, Hdc, Ddc, Gadl1

Further genes annotated to more specific terms (42):
- Acmsd (amino carboxymuconate semialdehyde decarboxylase)
- Acod1 (aconitate decarboxylase 1)
- Aldoa (aldolase A, fructose-bisphosphate)
- Aldoart2 (aldolase 1 A, retrogene 2)
- Aldob (aldolase B, fructose-bisphosphate)
- Aldoc (aldolase C, fructose-bisphosphate)
- Amd1 (S-adenosylmethionine decarboxylase 1)
- Amd2 (S-adenosylmethionine decarboxylase 2)
- Azin1 (antizyme inhibitor 1)
- Bkgd (beta-keto-L-gulonate decarboxylase)
- Clybl
- Coq4 (coenzyme Q4)
- Dcph1 (damage control phosphatase 1)
- Ddt (D-dopachrome tautomerase)
- Dera (deoxyribose-phosphate aldolase)
- Echdc1 (enoyl Coenzyme A hydratase domain containing 1)
- Fahd1 (fumarylacetoacetate hydrolase domain containing 1)
- Ggcx (gamma-glutamyl carboxylase)
- Got1 (glutamic-oxaloacetic transaminase 1, soluble)
- Hmgcl
- Hmgcll1 (3-hydroxymethyl-3-methylglutaryl-Coenzyme A lyase-like 1)
- Hoga1 (4-hydroxy-2-oxoglutarate aldolase 1)
- Me1 (malic enzyme 1, NADP(+)-dependent, cytosolic)
- Me2 (malic enzyme 2, NAD(+)-dependent, mitochondrial)
- Me3 (malic enzyme 3, NADP(+)-dependent, mitochondrial)
- Mlycd (malonyl-CoA decarboxylase)
- Mocs1 (molybdenum cofactor synthesis 1)
- Mvd (mevalonate (diphospho) decarboxylase)
- Npl
- Odc1 (ornithine decarboxylase, structural 1)
- Paics (phosphoribosylaminoimidazole carboxylase, phosphoribosylaminoribosylaminoimidazole, succinocarboxamide synthetase)
- Pck1 (phosphoenolpyruvate carboxykinase 1, cytosolic)
- Pck2 (phosphoenolpyruvate carboxykinase 2 (mitochondrial))
- Pisd (phosphatidylserine decarboxylase)
- Ppcdc (phosphopantothenoylcysteine decarboxylase)
- Shmt1 (serine hydroxymethyltransferase 1 (soluble))
- Shmt2 (serine hydroxymethyltransferase 2 (mitochondrial))
- Tyw1 (tRNA-yW synthesizing protein 1 homolog (S. cerevisiae))
- Umps (uridine monophosphate synthetase)
- Urad (ureidoimidazoline (2-oxo-4-hydroxy-4-carboxy-5) decarboxylase)
- Urod (uroporphyrinogen decarboxylase)
- Uxs1 (UDP-glucuronate decarboxylase 1)

GO term: carbon-carbon lyase activity
Catalysis of the cleavage of C-C bonds by other means than by hydrolysis or oxidation, or conversely adding a group to a double bond.
Identifier: GO:0016830
Parent terms: is a lyase activity
Child terms with annotated genes: carboxy-lyase activity (33); aldehyde-lyase activity (10); oxo-acid-lyase activity (6); GTP 3',8'-cyclase activity (1)
